Gene list: ZNF343
Species: Homo sapiens
Database: Harmonizome dataset JASPAR Predicted Human Transcription Factor Targets 2025
Description: zinc finger protein 343.  (NCBI Entrez Gene Database, 79175)
Link: https://ncbi.nlm.nih.gov/gene/79175
Set type: transcription factor
Association: target gene-transcription factor associations predicted using known transcription factor binding site motifs
Measurement: association by computational motif search

Genes (2500):
H4C15, PAOX, TMEM87B, CNKSR3, GTPBP6, ASMTL, TVP23C-CDRT4, NCAPH2, HNRNPC, LRRC75A, FAM174C, KCNQ3, UBL4A, H3C7, RBFA, RAB3B, CRTAC1, CT45A8, PRKCA, NFYB, KMT5B, TXNL4A, AP3D1, KCNJ4, CERS1,
CFAP410, CHD6, ZNF395, BCL11B, AGRN, PITPNA, IFT25, LRIG1, ADGRL1, GFOD1, NOTCH2NLB, MAFA, EHMT2, NETO2, PLPPR3, USP12, PURG, SLC39A13-AS1, FAM240C, SEC16A, SUMO2, ASPNAT, RNF212, SLIT3, OTUD7A,
PABPC1L2B, MYO1E, FMNL3, TCF15, ANKRD44, DOK7, TSTD1, KLHL21, ETF1, INTS12, RAP1GDS1, AMFR, ELAVL1, MRC2, RPH3AL, LRRC42, BEX2, H3C13, NBPF10, DGKE, CSNK2A2, IL11, VAV2, TLE5, NCOA3,
DSC3, NCALD, PCSK7, EPB41L2, DLG5, TCFL5, UBE2N, CAMTA1, DCAF5, HTR1D, PHF21B, ANKRD13B, ARHGDIA, HSBP1L1, ARHGAP39, PARD3, UBQLN4, SOX21, INSR, TGFB1, A4GALT, CENPV, PXDC1, H2AC11, APP,
PACSIN2, REV1, PRKRA, PJVK, WRN, PRDM4, HCN2, TOX3, TWF1, ST8SIA6, NPTX1, SLC25A6, KANSL1, REEP5, SLC41A2, NTN4, AMACR, SCO2, RAB40B, CEP76, FASN, IRF2BP2, NCOR2, TTLL11, RPL15,
FAM89A, CSNK1D, GAS1, KMT2D, ABO, LEF1, LMF2, JPH1, ELF2, PIEZO1, FRAT2, GRID1, ALX4, FAHD1, TMEM271, CDYL2, LRP6, INSYN2A, NOXA1, SLC24A3, VPS54, ANKRD63, KCNB1, ARHGAP9, HIBCH,
DENND1A, CRTC2, GPRIN2, CYTH1, BNC1, EBF4, TTC28, SMIM1, RNASEH1, DNMT3A, ARL6IP6, MIA3, TMEM215, GRIK4, ADRA2A, BNC2, MED22, ST20-MTHFS, CYB5R3, POPDC1, STK39, SLC1A2, POLD2, CASKIN1, RPAP3,
MACROH2A1, NR3C2, PRR20E, FAM131B, FLT4, ANPEP, FAM110C, HERC3, PPIP5K1, NGB, ARHGAP21, ZNF846, KL, LARP4B, SMCO4, CT45A7, CT45A10, AKT3, KIF21A, MRPL13, FAM78A, COL23A1, ASPM, TUBB4B, HCN1,
AUH, HTR7, HDAC4, RIMS2, SHISA9, TMUB1, DLGAP3, PITPNM2, CARD10, PCBP3, MYO18A, ARHGEF11, GAS6, NT5C2, MAOA, ELOVL7, ACE, BARX1, DDX41, FYN, SMAD2, RASSF2, LRRN2, MTRR, MYO5B,
EDF1, HS6ST1, MYZAP, RNF103-CHMP3, MERTK, ZNF746, KIAA2013, HAGH, ZNF367, KLF3, IFFO2, SRSF4, ADAM23, FAT3, PYGL, HEY1, SRMS, GIT1, MAD2L2, ARF3, LCORL, BAZ1B, CEBPD, ZBTB11, CNN3,
ALKAL2, SH3PXD2A, RHBDF1, CDNF, KCNH2, RAB11FIP1, BATF3, COPS7B, METRN, RRBP1, MACROD1, PGBD5, RNASE3, TSPAN10, INHBB, GJA3, CYP27C1, CTU2, CD47, RDX, SPIN3, PRPF40A, PELI1, B4GALNT1, ATAD2B,
RAPGEF5, BRD4, TONSL, FXR2, NHLRC1, PXDN, PPP3CA, APBB1, MTCL2, POU3F1, RNF216, NEFH, CDIP1, ELL, TPRG1L, TARBP1, POLR1D, CLEC2L, ATP6V1E2, PGP, SLC43A2, GSG1L, DOCK9, UBTF, SSX2IP,
ELFN1, HSPG2, MTUS1, INSYN1, PSMG2, SPIRE1, IRS2, GPC1, IGDCC3, KPNA1, DIABLO, HOMER1, ULK2, NDE1, MARF1, DNAAF2, KATNAL2, FAM120A, ARL4C, TRAM1, ZSWIM6, SUMO1, PPP1R9B, RARRES2, ELAVL3,
DENND4B, DTNB, TIMCC, UPF2, NMU, MRPL41, NAPSA, EPHA2, DUSP9, KDELR2, STRBP, DNPH1, MAPK9, FLT1, WNT3A, SEPHS1, MCRIP1, USP6NL, DNAAF3, ADAMTS17, HIRIP3, THRB, XYLT1, RAB20, HES4,
DNM1, FIZ1, FAM168B, PHACTR3, FYTTD1, PIP4K2A, ST6GAL2, ZBTB17, POLR2E, RORA, TFDP1, ROGDI, ANKRD33B, INA, RNF157, CELSR3, AKAP8, EWSR1, MEAF6, ARFGEF1, MRPL30, PHF2, SEMA6B, S100A9, TEAD1,
MTA2, CDK17, CYFIP1, KCNK12, ARFGEF2, TMEM132B, NIN, PRKCB, MLXIPL, MAPK11, ANKRD34B, LMNB2, ISM2, TUBGCP3, RASGEF1C, LETM1, MATCAP1, APAF1, IKBIP, R3HDM2, TMEM134, PLIN4, UCKL1, VCP, TBC1D8,
CNOT11, NLRP3, PIEZO2, ISYNA1, SRXN1, SYDE2, FRRS1L, ESPN, TBC1D4, ADCY9, RCAN1, CHPF, TSPY10, KIAA0930, GNAQ, USP24, FGF4, FOXF1, LY6H, LTB4R, CIDEB, FZD5, RABGAP1L, ELOB, ZNF473,
VRK3, PDZD4, NAIF1, SLC25A25, PITX1, HDHD3, NRARP, MPP3, SP4, SOX1, HACD1, CMTM4, USP48, PBX3, SOX3, SHISA2, FAM120B, KLF13, ADD2, MRFAP1L1, RFLNA, CDK19, RBMS1, FAM193B, SORCS2,
LRRC23, PARD6G, CTTNBP2, KLHL13, LIN9, TMCC3, SERPINE2, VSTM4, EMC9, SOS1, IRF2BPL, TMEM11, RAB35, ACSF2, ADAMTS2, SUSD1, BRD1, E2F8, WIPF1, SLC35B2, CBLN1, NTAQ1, EGLN3, FECH, MARCKSL1,
HOOK3, RPS6KA5, SSU72, NDUFAB1, TCEAL6, SPNS1, SPATA2L, MCM3, ACD, LRRC14, RECQL4, RNF7, FAM174B, CDH15, LRRC4, ARPC1A, SEL1L3, LTBP3, SKIDA1, CHKA, GRB10, METRNL, TAF5L, GCNT4, HMGA1,
CTDSP2, KMT2B, JAKMIP1, TMEM59L, NFATC1, RALGDS, CHST8, ZNF516, PTPMT1, FN3K, PXMP2, CD209, TMEM129, ARFGAP1, H2BC4, CD24, TNIP2, RAP1GAP, AGTPBP1, STK24, UBALD1, LY75-CD302, IRX1, TMEM187, SYCP2,
NID2, LRRFIP1, FLRT1, ABCA5, SLC4A10, TMEM54, SYT7, TCEA2, SOX18, INPP5A, FLOT1, TSPAN12, JAK1, ABCD1, PSIP1, ANXA8L1, DOT1L, GNA13, SFRP1, ADIPOR1, ZNF385A, CEP43, LSM14B, VEZF1, FBXW7,
COL18A1, BACH2, DGCR6L, TIPE1, PIK3CB, NES, ZNF787, PROCA1, MED15, FKBP8, ANAPC7, SMG1, MAP1LC3B, ATP2B1, HUWE1, ZNF318, GABBR2, PRKCSH, MYO1D, TMEM132D, TSSC4, PLEKHA7, PHLDA1, SMIM10L2B, PACC1,
RTP3, SHISA8, CCDC71, INO80E, EGR1, QTMAN, MEX3D, NMT2, CAMSAP1, AIFM3, TMEM243, PHF10, DNLZ, KDM7A, ZFAT, HOXB9, CSNK1G2, LONP1, TENM4, HNRNPUL2, ZSWIM9, DCUN1D2, RHBDD3, FBXL16, TSR3,
GNPTG, WNT10B, BCLAF3, SLC26A1, METTL8, TSNARE1, MRPL40, DCHS1, ANGPTL2, GBX1, SHROOM1, IRF2BP1, CTAG1B, KCNG3, CBX4, TTC21A, ABR, SIK3, ZNF786, RGS12, OR3A2, FZR1, OBSL1, CTDSPL, B4GALNT4,
ERRFI1, MATN3, PEBP4, TMEM59, ADAM10, S1PR5, APOM, ZFAND2A, SLC25A13, KHK, COL4A4, LATS2, CASZ1, ZBTB18, TFEB, EGLN1, GNG4, PLEC, PTPRG, CLASP1, PPM1F, CCHCR1, LBR, FGFR2, TOR2A,
RHOV, XKR6, ZNF335, ARPIN-AP3S2, NLRP2B, PARL, ARL8A, ELP2, SLC39A6, ZDHHC17, BOLA2B, PNCK, VPS9D1, BCKDK, SHC2, RGS7, SLC22A23, STAU2, FRMD4B, TEAD3, SPDYE10, SCD5, GRIN2A, GALNT18, GMPPA,
LOC102724560, IGFBP4, CYRIA, AIFM2, KRI1, CRLF3, RPL7A, MCOLN3, C1QL4, TM7SF3, ZDHHC14, KCNQ2, LRIG3, PAQR7, PRORP, RNF166, NRF1, METTL24, PMEPA1, HOXA4, KIAA1614, NDUFAF6, SHANK3, EXD3, TTC16,
PKN2, SIGIRR, SCRIB, MYH11, POU6F1, PDZD8, ZCCHC14, RPUSD1, ZNF248, PTPN18, RNF214, MAT2A, PRPH2, CRMP1, FNBP1, GAS7, AP1S3, SF3A1, U2AF2, BRSK2, WHRN, SH3KBP1, COPZ2, RCAN2, RICTOR,
FLOT2, CYB5D2, TMCC1, KLF15, SH3RF1, FBXO30, GRAMD2A, SRGAP2, ZNF14, HES2, HDGFL3, HNRNPA2B1, ZCCHC24, CGREF1, ZNF768, SEPTIN1, CHKB, MAP6D1, MTCH1, CDC34, AMPH, OGFRL1, TCF7L2, IGLON5, CARM1,
PKMYT1, HNF4G, UBE2L6, HDDC2, DPEP2, ENKD1, CDC42BPB, SEL1L2, BTG3, WNT6, UCHL3, COMMD6, MSL3, PRPSAP1, SBK1, B3GAT1, RGCC, NALF1, FGF3, PNMA6E, TVP23A, EPB41L4B, ATXN2L, CAMK2N1, RET,
PHLDB3, CORIN, DICER1, PPP2R3B, IRX3, UCHL5, CYB561, MCM9, SPI1, NKX2-1, KIF3A, PPFIA2, SMCR8, TOP3A, TPM2, LRRC75B, ADGRG2, MED13L, RCC2, PANX2, SCN3B, RNF170, ADCY4, MAPRE3, TRADD,
STX1A, KCNMA1, GPR157, CIMIP3, EPHB6, SAPCD2, YWHAE, MANSC4, MINDY4, CDKN2A, HMGB2, KCNA3, SELENON, ANO2, LRRC32, LIN54, ARHGAP32, CELF4, SHOX2, USP35, EIF2A, MYO10, SEC14L2, FBXO41, YJU2B,
ARFGEF3, LZTS1, GPRIN1, ETV3, DUSP13B, PRELID1, H2AB2, MAP3K14, ILDR2, MAEL, RTL6, MIF4GD, DCBLD2, RDH14, TMEM186, GPR153, IGSF3, UBE2G1, SLC35E1, ANKRD46, LRP8, PA2G4, RRM2B, CUL3, FBXL3,
ABCA2, ZFR, BTBD9, FZD8, ZFAND4, DIRAS1, RPS6KA3, HAND2, BRF1, BRCA1, CNTN4, MIOS, UNC79, BTBD7, NAA10, ARHGAP4, PRDM6, TMEM269, SHOX, UGDH, C1QTNF12, TCEA3, CD34, DRC4, ERG28,
ATP2A3, ZNF652, CHST15, AP2A1, ALPP, KIAA0753, TXNDC17, SORCS3, UBR5, HECW2, POLK, RBFOX2, ASAP1, LPIN2, APBA1, CYP2W1, GDF6, FAM193A, TSPAN14, ALDH9A1, PRICKLE1, NPY4R2, AXIN1, PPP4R3A, LINGO3,
PHIP, FOXR1, SCRT1, RFX6, COLEC12, TBCD, ALYREF, BHLHE23, ITPK1, PPAN-P2RY11, ARL17B, H2AC19, NOC2L, E2F2, NKX3-2, MMACHC, CCNQ, ZNF384, CDH2, ATP8B1, ZBED1, DHRSX, ZNF260, ERO1B, MICAL3,
ANKRD16, ATP2B4, GSPT1, HCFC1, FAM133B, OLIG3, LMX1A, SCAI, ARHGEF37, CSNK1A1, LRP11, SS18L1, CHML, PTGER1, B4GALT6, HES6, YRDC, WDR59, SCAF11, CTXN1, RBFOX3, CFAP61, KIF21B, MAPK3, EPHA6,
PDF, EPN1, DNPEP, TLN2, MYLK, DOK4, NUDT3, MRPS25, KCNH8, TSC22D1, DIP2C, SMIM44, OTUD4, COLEC11, ZNF511-PRAP1, MAP3K5, MPC1, DERL2, KPNA2, GABRB2, OMA1, ZHX1, IZUMO4, CEP55, ARAP2,
CCBE1, RADIL, ADCY8, HNRNPD, BORCS6, CCDC85C, RCOR1, PMF1-BGLAP, PYGO1, RAET1G, DCAF1, TBC1D17, ANKRD50, TTC9C, TP53INP1, TOLLIP, KCTD7, POLGARF, DELE1, DCAF12, KMT2A, SLC20A2, SENP1, IL17RA, TXN2,
PRKAG2, RFX8, MYBBP1A, RFK, PTPRT, AGPAT2, TGFBRAP1, CLCN5, TMEM200C, BCL2L10, PRPF19, PLEK2, COL4A3, TGFBI, GATAD1, CHCT1, RAPGEF1, HSP90AA1, PLXNC1, ADAMTSL4-AS2, GAN, TTC6, EIF4E, TCF19, PWWP2B,
CUEDC1, ZNF180, RTF2, MMP28, GIPC1, CHST1, BAZ1A, PIGP, SERGEF, DUS1L, KY, JAZF1, ZMAT1, UNC13A, ELF4, EFNA5, KLF12, HELZ, CILP2, TRIB1, FKBP10, P3H4, LPAR2, PTAR1, HSPA14,
MSANTD7, KCTD9, SDC3, DAAM2-AS1, PTPN9, DUSP5, C2CD2, SCYL1, GRB2, PRDM12, NANOS1, STK4, CITED4, PABPC3, ITM2C, TRIO, SPON1, ATXN10, MSRB1, PMVK, NBPF14, RAB11FIP3, CYBA, TADA1, GPR3,
FNIP2, SPINDOC, MAP2K2, DCUN1D4, SACK1C, RPL26, DPY19L3, ZDHHC21, SLC15A1, WEE2, DENND11, SLC8A3, HRURF, ANK1, CPNE1, SKIL, NRAS, WDFY3, GPLD1, PLEKHD1, EMX1, NPPC, DNASE1L1, NCAPD3, CRACDL,
IQANK1, TBX18, ATOSB, TRA2B, PTPRN2, ARHGAP17, AP4M1, CTHRC1, KAT6A, DPEP3, RNF149, NT5DC3, CADPS, CACUL1, ESRP2, METTL26, FBXW4, TMEM229A, MBD1, TBC1D20, LGI2, MARCHF8, YWHAZ, IL15RA, CHRM4,
ZNF865, RELN, LONRF2, GRIN2C, AURKAIP1, SDK2, DOCK10, NME3, PPP1R35, ATF6B, SGTB, TRIM8, FGR, ANKRD30BL, PDIA3, DLGAP1, MAOB, PPP1R3G, SCFD2, TTC7B, PIP5K1C, MED26, DLGAP4, KCNJ11, RNASEH2A,
TSPYL5, SRGAP2C, UXT, GPR161, MAFB, CST3, CFAP90, TESC, SMURF2, ANKMY1, PCBP1, MYEF2, SLC12A1, SEMA5A, BRD3, SBNO1, STK10, TEAD4, KIZ, CACFD1, DIDO1, KYAT1, RGPD2, ZNF197, COL4A1,
SERTAD1, SLC7A1, ZNF804A, DNAJC11, ADGRA3, JUND, PEDS1, ATG4B, THAP4, RMI1, GRIK3, PPM1G, FADS6, DHPS, MYO19, CREB1, TSPAN11, DYNC1LI2, MRPS24, HUS1B, GAREM1, GALR2, TMEM47, SIRT6, ANKRD24,
HSF5, P4HTM, ARIH1, PROC, SAP130, TMBIM6, LRMDA, MAN1A1, ALDH18A1, KCNK13, LRRK1, MATN2, TSSK3, MEIOC, SLC22A17, DNAAF11, RNF152, CTSE, NFKBIA, LHX5, ASPH, TAOK2, MEGF11, TRIP13, ARGLU1,
ARC, NR2F6, CARS2, SH3RF3, ECE1, MCTP1, LRRC41, SMG7, FXYD6-FXYD2, PUSL1, HNRNPA0, TIGD2, FAM13A, WASF1, PGM2L1, PRPS2, AKAP10, TAF11L7, TPTE2, KATNBL1, LSAMP, VIPR2, SHE, F8A3, FAM25G,
DUSP7, GATA5, ZNF667, CLSTN1, RALY, HSPE1-MOB4, AXIN2, CMPK2, AJUBA, GATD1, IGFBP7, RASGRP1, FRMPD3, BSN, WWC2, CORO2B, EIF2AK2, RAPH1, SCYL3, DSCC1, CDKN1C, ASCL2, MKKS, TNNI3, MAN1A2,
SIX2, KHDC4, SNX5, FDXR, SHB, PPFIA1, H1-10, MAP3K12, RAVER1, ASF1B, ANKRD13D, ANKRD37, TPPP3, AGBL4, ELAVL4, SPTSSA, TMEM44, KIF5B, TP53TG5, STARD13, CRLF1, STRN4, BICDL2, CHST10, NR2C2AP,
NDST2, LSP1, GOLPH3, CCNL2, AKT2, RC3H1, GSC2, SDK1, PEG3, RGS6, MED14, PPP1R14B, MZT2A, PRXL2B, DBNDD1, SLC6A3, VDR, KCNK17, SYN3, LONRF1, TEDC2, RAB24, PIK3R3, PCDH1, LIMD2,
CARNMT1, SERTAD3, NHSL3, SORT1, FOXD1, PPP6R1, PKN1, JOSD1, ALPK3, SCARF2, RPL29, DCXR, PHLPP2, PLAGL1, ANKRD36, FRG1, PHGDH, SRRM5, TDRP, ZBTB46, HDAC5, POLR1B, CRIM1, ADAMTS20, TBC1D24,
INPP5F, POLE, EEF1AKMT2, RNF19B, SAFB, GNPDA1, CCDC6, NKAIN4, INS, SRSF12, BEAN1, ALOX12, UBTD2, P4HA1, TSPAN31, ADAP1, HDAC10, CELF1, CCDC57, ATP9A, INS-IGF2, TCERG1L, TP73, WRAP73, LNX2,
ABCB10, NKX1-1, WDR1, LGALS7B, PHLDA3, EXOC2, NBR1, BTBD1, ZNF503, UFSP1, SNX30, ELOVL2, JAG1, URB2, LAMA1, ALS2CL, PRDM14, RBM15, CNRIP1, PARG, TMEM132A, EMD, PPP2CA, PHC2, IGDCC4,
CCDC71L, PUM1, SNX29, KIAA1328, TPGS2, CABLES2, TMSB15C, CDK11B, RGS9BP, JMJD6, KCTD8, GPX4, TBC1D9B, MDN1, ADAMTS16, COPS3, RBM48, DCLK1, HNRNPU, DENND2A, PIK3R1, CCDC170, KLRG2, TEX9, BRD10,
RPS17, BICD2, PSMA7, MTBP, MAP3K10, RNF115, ZNF148, CRYBG1, TRIP12, CDPF1, BRMS1L, ANKRD39, ANKRD23, ACAA2, LBX1, MRPL18, PDXK, FSTL4, RPS13, GBGT1, KIF2A, MKNK1, MOB3C, CHCHD7, PLAG1,
ABCA3, NUAK2, GPR20, HNF1B, KLHL26, CACNA2D3, GFPT1, MEF2D, SLC30A4, LARGE1, NEUROG3, SRSF1, GPBP1, PBRM1, ICA1, PPM1H, ZNF598, SYCP3, KCNH3, TTF2, COPRS, FOXK1, CEMIP, EMILIN3, AKAP5,
FOXL2NB, FOXL2, KDM1B, TPMT, SLX4, RNF175, RAD21, AK3, CBX6, SMCHD1, PHRF1, ZHX3, SPPL3, KRABD3, SYNCRIP, PPP1R13L, FBH1, ASAP2, SRSF2, PACS1, ACSL1, PPP1R3B, FAT1, ZNF212, GPNMB,
MAN2C1, ZNF511, RAVER2, PRKAR1B, POM121C, ZCCHC2, EIF4G2, ACIN1, ANKRD18A, AAGAB, NDUFA2, RPP40, PRKX, TMEM116, ZNF77, SAV1, ACTN1, ENGASE, SGTA, NAPB, SIM2, RPL39, SOWAHB, FAM78B, VPS16,
COPA, HOXC10, SLC35D1, TTC3, UBE2E2, ZNF281, PKDCC, FAM53B, CPSF7, SDHAF2, PIANP, DRGX, UBE3A, CTAG2, ZBED5, CHTF8, DERPC, PKP2, ZC3HAV1L, NKX6-2, HS1BP3, ZNF12, KCNK5, CCNO, STON1-GTF2A1L,
ZNF704, GALNTL6, RAB11FIP4, SLC9D1, SLBP, TMEM250, DACT3, BPTF, MAGI3, ACSL6, CDK4, MOSPD1, KCND3, EMC8, TMED1, ADCY6, DPM1, RWDD3, SH3D19, C1QL1, TIGD7, HCN4, PTPN23, HAAO, DIAPH1,
ABL2, GMEB2, DLGAP2, LOC102724428, B3GALT6, NADK2, USP34, UQCC5, ATP11A, STC2, SNTA1, GDNF, MIB1, NOVA2, MITD1, RTN4RL2, ASH1L, CCDC74B, MTA3, DNAJB14, PPP1R3D, FNDC11, TAPT1, SH3BGRL, SYF2,
VEZT, FGD6, SLC25A23, SVIP, DYRK1B, SCUBE1, MRGPRX3, KRTAP10-11, SH3PXD2B, MELTF, CFAP92, CUL2, RAB3GAP1, VPS4A, SAMD1, USP25, SLC25A15, STON2, SCRN1, XKR4, ALDH5A1, NUDT14, CTDP1, ACTR10, SLC7A5,
KLF10, GINS4, SORL1, RBM12, SRRM2, COL5A3, CIPC, TMEM97, SMARCD2, TRIM28, CENPP, MBD4, EOGT, KCNA7, DGKQ, IDUA, LHX4, WDR24, MMEL1, PAXBP1, NWD2, ARHGAP12, H2AZ2, UBL3, CRYZL1,
MESP1, SDHA, CCDC127, GOLGA8A, RP9, BBS9, PPP4R1, QRICH2, MT2A, SLC25A37, ASB13, TRIM9, UNC5D, TIGD5, CANX, TUT7, NUSAP1, RTN1, FAM246A, AK8, NPHP3, NHEJ1, CAVIN3, SLC22A8, WDR12,
SYNRG, ANO8, TM9SF3, PLXNB1, ZNF783, OCIAD2, OSBPL1A, TLCD3A, SLC17A7, USP42, RGPD6, ANKRD60, BOLL, LAD1, NCKIPSD, DCHS2, COA7, PIPOX, SKIC8, TNFAIP8, SLC25A51, MARCHF4, DNMT1, S1PR2, EEFSEC,
ZNF669, RNF228, ZNF568, ISCA1, INCA1, SEC11A, RETREG1, NSUN5, CEP295NL, ABCC5, APCDD1, CASTOR2, WDR20, KRIT1, TMEM60, PPP6C, IL6ST, B9D2, ZSCAN1, RIPK4, TIRAP, FGF9, GAB2, CCDC106, SLCO4A1,
POMC, YBX2, LHFPL3, HROB, HYAL3, NAA80, ST8SIA3, CD59, TMEM151B, DYNC2I2, BCL2L11, MAP4K5, TWIST1, DNMT3B, TNFRSF14, KIF13A, PABPC4, ASAP3, SLC26A6, RNF208, CHGB, BOD1, TMEM238, BEGAIN, GGCX,
MYO6, PSMG1, TMEM86B, NUP50, CLCN2, HMX1, KLK15, TBC1D2B, SH2D7, GAB3, TLE3, HHEX, SIGMAR1, SAMD12, GFPT2, TCAF2, ZNF337, PDZD2, EME1, FOS, RNF145, RNASEH2C, ACKR2, FOXO1, PTGES3,
AUNIP, DACT2, BNIP3, REEP6, TM4SF19, CIMAP3, GBX2, LAMP2, PTPN21, AADAT, CTRB1, PIP5KL1, PRR36, DHRS13, NUAK1, ZNF625, SLC35D3, NYAP1, STOX2, CRISPLD2, ZNF644, SALL3, SRGAP2B, NPIPA6, LLGL2,
CASTOR1, GALK1, SDHAF1, JAG2, SURF6, VANGL2, HIGD1A, KMT2E, IFNL4, SNRK, EML5, MYL9, CCNT1, PLEKHA2, RABEP1, PIGZ, TMEM41B, RPL28, RFFL, TMEM200B, ZNHIT6, RPRD1A, DOCK5, TACC3, MTMR9,
BRD9, SMKR1, TRANK1, TPT1, ITGB2, SPC24, PKD1, CNOT1, KAT5, OTULIN, CAPN15, WAPL, RUFY2, AHNAK2, TLR5, GGTA1, MSL1, NDFIP1, HLA-C, NFAM1, RPS4X, FAM171A2, SOCS1, JMJD4, CSTB,
MNT, FXYD3, COBL, MCFD2, CCNI, TULP1, FBXO36, SLC9A7, FRMD3, IDH2, PACSIN1, CZIB, MUTYH, DNAJC21, HSPA5, TTC13, ARV1, HPRT1, PRELID3B, PGAM4, MEMO1, ICAM1, ESCO1, BCORL1, OLIG1,
ZNF540, CADPS2, CRYBA2, LHX1, MSANTD2, ZDHHC11B, NKAIN1, CDC40, TMED5, TMEM179B, PDCD7, AGO2, KIAA1217, PIP4P1, ZNF142, XPO6, DUSP13A, IRGM, DGAT1, TMPPE, GLB1, WDR27, MED16, MICU2, ZNRD2,
MTA1, RFC2, ITGA11, PLCD3, ZNF606, RAB11FIP2, INO80D, FIRRM, RUMY3, SPIB, CDON, DTD1, USP22, IQGAP2, NLN, C1D, TGIF2-RAB5IF, USP28, TMEM201, SLC9A2, DRC11, FZD4, PTPRA, DLK2, PAPOLB,
LMNTD2, CD8B, CD2AP, PRDM15, CCER1, IQSEC2, ULK4, EIF4EBP2, VGLL3, YES1, HUS1, GCC1, PDPK1, RAD21L1, NDUFA6, RC3H2, KPNA4, LAMA5, MYCL, ARHGEF7, SPG7, ANKRD11, QKI, CDCA7L, OR10H1,
GJB6, ADAM11, SACK1E, MTMR3, CYRIB, SLC39A3, TRMT10A, MTTP, SLC18A2, FOXK2, GGH, CCNE2, CLEC14A, URGCP-MRPS24, UBE2L3, LRRC47, RNF126, NOG, ESYT2, MEN1, SYNGAP1, PROKR2, GPRC5C, LRRD1, CPA1,
NACC2, TFCP2, SRD5A1, NSUN2, ZBTB2, PHF23, SLC30A1, KIAA0040, DCLK3, NPTXR, H6PD, SAMD4B, GMFG, PAXIP1, NKAIN2, AMOTL2, USF3, SDCCAG8, DNMBP, APPL2, ZNF777, CDK2AP1, EFNB3, WNT4, FEM1C,
SPSB3, ISM1, CERK, POLD4, CREB3L4, DOP1B, IRX2, VWA1, ULK3, WDR81, TMEM158, IGF1R, CRYGN, NIPAL2, LRP2, PHF21A, OLFM2, ATXN7L3, CCDC88C, SVIL, EIF2S3, GNB1, TMEM68, CHEK2, NGF,
SULT4A1, REPS1, PIP4K2B, SCGB1D1, PPP1R13B, ZNF594, MACO1, ADAMTS8, N4BP2, PYGM, TMDD1, ACVR2A, MBNL3, CBX3, RAN, TLE2, ZNF236, CHORDC1, MAN2B2, UXS1, UBXN6, ZBED4, UPF3A, SLC25A39, MOAP1,
LYSET, GTSE1, STARD5, CAMK2N2, STAC, TTC9B, MN1, ACBD3, FYB2, COL12A1, PSD4, PVALB, ANKS6, YWHAG, AKAP17A, YEATS2, GMIP, EPHA5, DPYS, ALKAL1, ARSD, DDRGK1, ARID4B, STAU1, NAP1L4,
PEMT, MTHFD1, SYT17, SACK1H, B4GALNT3, ARPC5, RNGTT, VEGFB, ANKRD65, DDI2, YY1, ANKRD1, STXBP6, ADAM8, MARCHF10, ELMO3, PLOD1, PARD6A, SLC32A1, OGA, SLC6A4, NLE1, TEX261, SATB1, SOS2,
SMAD7, COL25A1, FAM181B, ZDHHC3, WNT11, MFHAS1, PDS5A, SPPL2A, GRM8, UBE2Q1, RASSF1, EIF4E1B, RASGRP2, C1QL2, DNAH3, DGKZ, GLT8D2, RPS23, NCBP3, MCM7, LENG9, RHEB, GPATCH8, FAM171A1, GRHPR,
RNF39, UNC13D, ALDH3A1, BMP8B, OSGIN1, XRCC2, ZZEF1, SNAI1, DGKI, DAAM1, LSM10, BEND3, CCDC102A, NEUROG1, JSRP1, RASSF3, LARP6, BAIAP3, RNF4, NPIPA2, DUSP2, DMKN, EDEM3, CDK18, RIOX2,
DSCAM, PET117, BAIAP2, WASHC2A, KIAA1549L, CENPS-CORT, TRAPPC3, SIVA1, ZIM2, TM6SF2, RHCE, DESI2, RO60, USP46, FBXO33, PTCH1, KIF25, SIN3A, BAHD1, CDKN2D, TRIR, UBE2J2, TSC22D4, DGKD, RBPMS,
RSRC1, CCDC169-SOHLH2, SH3GLB2, CACNA1S, PCGF6, ANKMY2, TYSND1, STK25, ACAN, CACNA2D2, CHRFAM7A, CBFA2T3, RPP25L, IL2RG, EGFR, DYRK3, WDR91, SEC63, PRIMA1, FGF8, DMXL2, BMP7, KCNK10, RCN1, DNAAF9,
SPESP1, STAC2, MDH2, SLC75A1, MTERF2, PYDC1, FAM135B, PCOLCE, ADRA2C, HPN, ACSL3, ADAMTSL5, ITGAX, DDX51, NOC4L, CCDC92B, CSGALNACT1, PHACTR4, ALOX5, SCGB1C2, ANXA6, DDHD1, CACNA2D1, IER3IP1, LPCAT3,
SNUPN, CNIH2, ZNF732, MCL1, UBQLN1, TWSG1, EXOC1, MRPL14, BCL10, KLHL17, HHIP, CNST, CDK11A, ZNF564, BCL9L, DUOX2, USP33, CLDN3, NTSR1, POLDIP3, RTL4, ARPP19, SEPHS2, B3GALNT1, CAPN5,
CHST5, BMP2K, CAMSAP3, LDHAL6A, CRY1, SNAP91, SLC45A3, JMJD1C, PSMD13, SIRT3, MAPKAPK2, NPAT, ATM, GSK3A, ANKRD28, MB21D2, TRAPPC14, DPCD, DYNLL1, SLC25A29, USF2, KDM2A, PPIF, GPSM1, QRFPR,
TRIM33, TCP1, IPO8, ATP5MC3, CT45A5, RBM38, ERCC3, LSM3, PPP1R12A, ALPL, C5, HMOX2, DHRS11, MOB3A, SIM1, HDAC9, LRRC20, SLC12A8, RSF1, FAM9A, DUSP12, JMJD8, RNF40, CFAP119, AP3M2,
THUMPD1, NPW, DPAGT1, E2F4, DNASE1, DOCK6, FAM217B, SMNDC1, FAM220A, SMIM10L3, FDFT1, NUP188, DOLK, AJAP1, DVL1, MPPE1, SFRP5, RNFT1, IFI27L1, PARD6B, FAM151B, FBXL14, ZNF48, SGK1, PSD2,
ARF4, SMARCA4, NF2, FRMD5, MTG2, C1QTNF5, HOXD8, SLTM, DZIP1L, ZNF814, BLMH, DAGLB, ZDHHC1, POLR3H, SPATA17, BECN1, TMEM131, PAIP1, YBX3, SPIDR, PCYT1A, FBRS, RAP2A, L3MBTL4, GTF2F1,
PLD2, RFX1, GATA1, GOLGA8M, SLC25A2, MMP17, SNX32, GOLT1A, THOC2, FGF19, CCZ1B, GNG12, RCC1L, RARRES1, ACRBP, SLC41A1, POU4F1, OSMR, ERICH1, RNF168, LPAR3, SEMA4D, ZAR1, PITPNM1, LMX1B,
PDRG1, SLC35A2, MLH1, ABHD3, DVL3, FGF18, PURB, TMEM170B, ELOVL6, CCDC160, MRPS5, SULT1A2, KCNG1, CALHM2, XRCC3, MAP3K2, GAS2L1, CLIP3, LRFN1, SGSH, ANKS1B, BAG6, ANKS3, DNAAF8, TNFRSF1A,
FHIP1A, PCDH9, PIGX, GPR139, ABCC4, PCYT2, PTGR3, PRKCQ, COL5A1, ZBTB24, ZNF496, SSC5D, MTCL1, CCM2, ERFE, SRPK3, GJD3, TRIM52, GPCPD1, PLK2, UBE2V2, RIMBP3C, RIMBP3, QRICH1, MTOR,
TNFRSF25, MDK, HNRNPH1, KCNH4, SLC35E2B, SLC7A6OS, PRMT7, GTPBP10, ZGLP1, ITGB1, POC1B, MCF2L2, DUSP8, ZFTRAF1, MMD, MCRIP2, GLDC, ETFDH, MYCBP, CHST14, VPS26C, ZBTB8B, COMMD8, GSTZ1, POMT2,
CNOT6L, GLIPR2, SAMD14, RALGAPA1, SH2D5, ERI3, TIMP2, ABHD17B, RNF103, ARHGEF3, PCNX4, XAB2, SNRPD2, TRAF4, GTPBP3, INSM2, GPC4, WIPI1, MAJIN, RGS17, NAA38, RBMY1D, CCDC110, RIC1, RYR2,
CSRP1, PKNOX2, ATP8A1, POU3F3, HMMR, YY1AP1, FAM81A, PEAK1, TMEM234, ZNF804B, RUMY1, UPK3B, NDUFB11, PPP2R2A, CAPN10, UBR4, NIT1, PFDN2, TANK, PLXNA3, LOXL4, ANKRD18B, ICAM5, KRTAP10-10, SCTR
